Organism: Mus musculus
Source: Gene Ontology annotations
Aspect: molecular function
Evidence codes: IBA biological aspect of ancestor; IDA direct assay; IEA electronic annotation; ISO sequence orthology; ISS sequence or structural similarity

Genes annotated directly (1):
- Upb1 (ureidopropionase, beta): enables, IDA (part of UMP catabolic process; occurs in cytosol) PMID:5472365; IDA (part of dUMP catabolic process; occurs in cytosol) PMID:5472365; IDA (part of CMP catabolic process) PMID:5472365; IDA (part of dCMP catabolic process) PMID:5472365; 5 more

GO term: beta-ureidopropionase activity
Catalysis of the reaction: N-carbamoyl-beta-alanine + H2O = beta-alanine + CO2 + NH4+.
Identifier: GO:0003837
Parent terms: is a hydrolase activity, acting on carbon-nitrogen (but not peptide) bonds, in linear amides
